GO term: epinephrine biosynthetic process
Species: Canis lupus familiaris
Database: Gene Ontology annotations
Description: The chemical reactions and pathways resulting in the formation of epinephrine, a hormone produced by the medulla of the adrenal glands that increases heart activity, improves the power and prolongs the action of muscles, and increases the rate and depth of breathing. It is synthesized by the methylation of norepinephrine.
Identifier: GO:0042418
Synonyms: adrenaline biosynthesis; adrenaline biosynthetic process; epinephrine anabolism; epinephrine biosynthesis; epinephrine formation; epinephrine synthesis
Parent terms: is a epinephrine metabolic process; is a catecholamine biosynthetic process
Aspect: biological process
Evidence codes: IBA biological aspect of ancestor; IEA electronic annotation

Genes annotated directly (1):
- TH (tyrosine hydroxylase): involved in, IBA; IEA
